Disease: Opiate Addiction
Species: Homo sapiens
Database: DisGeNET, curated associations
UMLS: C0524662
Class: Mental or Behavioral Dysfunction

Associated genes (6):
- PENK (proenkephalin): score 0.32; CTD; 1 papers
- C9 (complement C9): score 0.30; CTD; 1 papers
- CES1 (carboxylesterase 1): score 0.30; CTD; 1 papers
- TTC9 (tetratricopeptide repeat domain 9): score 0.30; CTD; 1 papers
- NAV3 (neuron navigator 3): score 0.30; CTD; 1 papers
- BMPER (BMP binding endothelial regulator): score 0.30; CTD; 1 papers
